GATAD1 (GATA zinc finger domain containing 1) (part 3 of 3)
Homo sapiens, TFLink, small- and large-scale evidence

Targets, continued:
BBIP1, CDC37, PXDC1, GLA, HSPA14, SS18L1, DLX3, PKD1L2, ABLIM1, PBK, LRRK1, CDS2, RARS2, EFHB, NRIP1, CSPP1, NOL6, SCP2, MKKS, RNF166, ITGB1BP1, MADCAM1, RNF14, MED11, LPCAT3,
BLMH, RNF213, DTD1, KHK, ZNF181, GABPA, MCRIP2, ZNG1C, RXRA, ATP6V1E1, ZNF267, AURKB, C15orf62, NAA40, CDK13, FTO, COX10, ARL17A, CCDC169, H2AC12, METTL22, DYNC2I2, TMEM115, SPIN1, TMC7,
COL4A5, C11orf71, NPTX1, PPP1R3C, UBN1, LGR5, KDM1A, PSMC3, MGMT, UBA3, CHSY1, CSNK1E, MTG1, SENP5, TMEM121, IPO9, ZNF701, FHIT, PPP2R2D, C1orf35, LRIF1, UQCRH, CDC42, NEDD8-MDP1, PPP1R10,
CDK12, ISLR2, NUS1, CNOT7, DCAF11, ZWINT, CAMSAP1, ANKRD24, UBE2D3, AKAP8, METTL25B, CENPW, UGT2A3, ARMH1, TIGD1, MRPS17, TSPAN12, MERTK, CEP95, AP3S1, ACSS2, DNAJC28, CSNK2B, MRPL52, ATOSA,
VPS4B, ZNF593, PSMD6, HSPA6, TYW1B, SYT7, COX20, CYP2J2, WDR35, NEDD4, PIPOX, MRPL57, SEPTIN1, CENPX, VSIG10L, PCCB, RBM22, FBXO33, AXL, H2AC11, TOMM6, NSMAF, FHL3, RPS7, SAAL1,
NCAPH2, RBM15B, ZCCHC7, PPM1D, KDM5B, WDCP, AREL1, WDFY1, HIKESHI, SIRAL2, EXTL3, C2orf68, ZNF28, CTC1, ANKRD18A, VPS50, ITPR1, GFI1, BPNT1, PATL1, HS2ST1, TSPYL4, FAF1, AMN1, COPG2,
CDC40, DAGLA, STK33, TUBA1A, FXN, RNF167, ACSS3, PLXDC1, EXOSC2, KIAA1671, FGF18, TOE1, RANBP9, TERF2, RABGAP1, SAFB2, HMGN1, SSTR5, RNF149, KLRG1, NME2, TRIM9, CPLX2, EIF4E3, MRPS11,
CLIP1, CPSF3, SNX30, CCR1, PPP1R2, CAPRIN2, C17orf67, HASPIN, LETM1, AKIP1, ST3GAL2, HEYL, KIF14, TMOD2, CHP1, HNRNPA3, ST6GALNAC6, TIMM17B, ANXA2, CITED2, ZNF587, S100A16, PIP4K2C, FNBP1L, CC2D1A,
SWT1, PSMA2, F8, JTB, PTPA, STX8, MACROH2A1, SSBP1, CHD6, ZNF530, THAP4, CCDC15, PABPN1, TDRP, TEAD1, PYGO2, EYA3, EEF1D, SSR4, FANCG, SOX7, NEK11, CORO1C, GMDS, CREM,
ANGEL2, DNAJB14, GON7, XRN2, TECPR1, EIF3E, PER2, PIP4P1, CHORDC1, DOLPP1, SPG7, SFXN4, ISY1, KANTR, ZNF627, EPB41L4A, CHIC2, ZNRF1, TRNT1, IGBP1, SYF2, CDKN2AIP, RBM8A, BPIFB2, ALYREF,
KIAA0586, NPDC1, NEMF, TBCEL, GNG5, CCP110, INAVA, TM7SF3, MBIP, TXLNA, MBNL1, CLIP4, OGDHL, C6orf62, MYL11, IRF2BP2, PTP4A3, ERCC1, VRTN, CLEC16A, WDR31, SPTBN4, GRIPAP1, ERP44, BCS1L,
KIF2C, DEF8, GRWD1, SETD3, FBXW7, CTNNBL1, AGL, STAM, MRPS31, MAML1, PIK3R1, STAR, FBXO8, PLAGL2, PPP4R3B, SUMO1, ASB5, KPNA2, CABIN1, SMAD6, PPP1R14B, RERE, ZNF33B, RINL, IL6R,
FIRRM, RCC1L, SGMS1, LRRC1, CHD1, AGRN, TCAF2C, DMXL2, ANGEL1, HDAC5, HDGF, TBCC, YDJC, SLC38A4, MIA2, SOS2, NFKB2, SDAD1, ADIPOR2, FEZF1, TOGARAM2, ZNG1E, RAB3D, GPR156, NFE2L2,
KLHDC4, ANKRD36, RNF103, SCRT1, MRPS9, LMTK3, GLT8D1, DHX15, ZBTB40, NAGLU, ERVK3-1, GLE1, FAAP24, PTDSS1, ZC3H3, CADM2, SLC44A3, ZNF839, DIP2B, KPNA5, ODR4, FHAD1, FBXO38, WWOX, TGIF1,
CHMP3, CENPK, FAM81A, PLCH1, PES1, PTPN21, SHISA5, IKBIP, ATXN2L, OSTC, STX18, TIGD5, MTMR1, PML, TSPAN7, CFAP54, LIPT1, JADE1, POLR3E, TM4SF19, SMAD7, LAMC1, ZSCAN16, ARF1, ZC4H2,
HNRNPUL2, RNASE2, PTPN1, TRIM69, KIAA0930, INTS1, INTS7, ZNF346, ACBD5, LANCL1, PRKCI, PPFIBP1, AMPD2, UBASH3B, FTCDNL1, SPTLC1, HYKK, SP3, PTCH1, FLII, MCM6, DEXI, NDUFA6, NECAP2, ABLIM3,
FKBP10, ZNF519, VPS35, SPAG9, MYLK3, SYVN1, DCTN4, CAPN7, ARL15, UXT, OPRM1, CTNND1, SRGN, ZNF540, ATXN7L3, DERL1, LIN7C, ADTRP, ANAPC1, DLAT, ADD3, RPE, LRG1, ARFGAP1, NFKB1,
EXOSC8, S100P, ZNF404, ATXN3, MAGOH, PPFIA4, MAP2K7, AP1M1, DIO2, BCAS3, CHEK1, HSBP1, NPHS1, TVP23C, SC5D, ISL2, NDUFS7, DNAH14, ADGRB3, MAP3K7, UBE2Q1, AMZ1, GOLGA8B, MRPS7, WFIKKN1,
SLC22A4, STAM2, PPP1R13L, PRDX5, CEP295, COX19, FBXO42, PPM1B, UBE2D2, MON2, NIPBL, TOR4A, EIF4B, KIF22, COPS3, FAM234A, SDHAF2, ACBD6, ADAT1, RNF216, ZSCAN21, S100A13, TBC1D4, ZNF394, ZNF280C,
PEX6, WAC, SARDH, CFAP20, SZT2, SYS1, ZNF707, TLCD3A, LRRC14, SKAP2, WWP2, CGRRF1, CD300C, DGUOK, CCDC102B, MAGEH1, PEX5, ISCA2, SNRPG, GPD1L, CRTC3, TAMM41, FDXACB1, LRCH3, ALDH16A1,
WDR26, CAB39, DIAPH1, CMPK1, ATP5MC1, HRH3, RANBP2, ASB6, PHB2, PRDX2, MRPS21, LINS1, PSPC1, HDAC8, MCM4, PRH1, CHAC2, UBE2J2, MEA1, NLN, ARPC4-TTLL3, RETREG2, NLRX1, SETD6, LONP2,
NAT10, HTT, UBE3B, RECQL, STX6, CLDN16, TMEM59, ZNF367, GGA2, BRD10, GPAT3, PCSK9, RSRC1, PRELID1, BCAM, DESI1, BBS4, AVPI1, MYOF, PTK7, SART3, TNFRSF10C, LMNA, SPTAN1, ARL5B,
ZSCAN25, DENND10, ZDHHC5, ZNF524, MAPK8IP3, PI4KB, USP30, TMEM126B, MLYCD, ATAD3B, RGS14, CACTIN, OSCAR, CNIH1, NDUFA9, ATP13A3, DUS4L, C21orf58, NPW, KCNH4, BCL6, RAB4B, PCLAF, NAPG, GPATCH2,
NEK4, DEAF1, MAN1A1, COPZ2, PRKDC, LRRC8A, ABHD5, PRPF40B, DDX42, ALMS1, FLOT1, DEMA1, CPPED1, CHMP4A, LTA4H, FNBP4, SH3KBP1, PSMA6, YY1, RBPJ, DST, DPY19L1, UBAC2, EIF3I, LMAN1L,
MNMIP1, ANKRD65, ZBTB45, DVL3, POLR2K, GID8, TUFM, MB, MRPL11, TRIO, THRAP3, UBE2R2, DNTTIP1, SOCS3, MRPL17, AP5Z1, NEU1, AGO3, AGFG1, SUB1, GID4, FHL1, PSMG2, SF3B4, NTHL1,
GPATCH3, ZNF615, PTS, SLC30A7, ALG2, MRPS18B, AMDHD1, ACYP1, GATAD2B, ZNF436, HDHD2, PPEF1, MTPAP, MFSD6, ZNF281, PCSK7, ACOT2, SPA17, DEDD2, TBC1D14, SUPT6H, OTOP2, TMEM175, DRAM1, OTUD6B,
CPEB2, TMEM184C, SVOP, LRRC49, RNF31, ZNF564, CD59, MARK3, PIDD1, RAD54L, ESCO2, ASTE1, RIOX1, DCAF6, PXMP2, NUDT16L1, ADIPOR1, TERF2IP, TMEM87A, VPS26A, ZCCHC4, TTLL1, COQ5, DAD1, PCMT1,
ZNF8, AGAP3, SNX11, APOC3, ZNF605, PRKCE, KRT8, NEMP1, POLR2J3, MRTO4, DMAC2, NKTR, COG7, TMED1, NGLY1, AGTPBP1, FIZ1, CCDC88B, IGF2BP2, SOWAHC, CFAP57, HS3ST3B1, TTLL12, CATSPERD, SLK,
RB1CC1, POU2F3, PRMT9, ATG7, SOCS5, GALNT10, UBE2J1, LHFPL5, SIPA1L1, SCPEP1, MT2A, RALBP1, CNKSR3, CENPL, C19orf12, ARID3A, TGIF2, DUSP5, TUBA1C, DIDO1, MUTYH, GEN1, ADARB1, PRKACA, PRPF38B,
FGD6, SLC19A3, DDX10, DBNDD2, SPIN4, DXO, ZNF248, ZNF574, EXO1, ASCC2, GSDMD, EPS8, TRIM27, COMMD4, LDAH, CES5A, CASP4, PEX39, RANBP1, ELL3, CLCN2, TPRG1L, ACADM, GON4L, KRT18,
DNPEP, BAMBI, NKAIN4, AEN, ITGB3BP, MYG1, TMEM242, ZNF266, EID1, MBD6, SBF1, PRC1, GRIK4, MYBL1, AKR1C2, CHFR, TBC1D23, ARRDC4, SEPHS1, VKORC1, MTCH1, PITPNA, RPL21, TMEM62, NFRKB,
TANK, GNPTG, ZCCHC17, UCK1, IQCB1, TUBB3, FANCC, CCDC142, KCNAB2, APOLD1, BBLN, RALGAPA1, VAMP7, RESF1, KDM3A, MED20, DKK1, CSNK2A2, UTRN, GPHRB, INTS13, NSD3, NIPA1, SIAH2, TRIAP1,
CLK3, GCLC, PITX1, CHAMP1, ADAT2, G3BP1, NEIL3, THAP6, ZNF350, LRRIQ1, TIPRL, POLR2G, PAN3, ERC1, ALDH3B1, RAB5C, PHKA2, CARMIL1, GTF2B, HAGH, HIC2, SPCS1, HEXD, NAA60, PLCG2,
MAEA, ZNF66, DCP1B, SAMD4B, MKS1, USP49, TNPO1, SLC7A7, LBHD1, BUD13, SULT1A2, POC1A, CD164, PFKFB1, TPRA1, BAG5, AIMP2, INCENP, KAT8, UNC13A, LHPP, ARID5B, GCHFR, MAD2L1, NXF1,
REXO4, ATG4B, ACBD4, ZC3H18, GTPBP2, TIMM21, SEC63, POLI, BIRC5, ARL2-SNX15, DNAJB4, SNX10, LRRC37A3, XPO4, TTLL11, H3-3A, POLD1, SLC66A1, TIMMDC1, ARAP1, TMEM52B, DAAM1, DOHH, EHMT1, BRPF3,
CLTA, GPR35, GPN3, AKTIP, MARCHF6, NBR1, DTYMK, RNF10, RAB34, PLGRKT, TSN, CD46, CYP46A1, ERN1, ABCE1, ROMO1, RUVBL2, MSI2, PAK4, OVCA2, MAP4, SAT2, NEURL2, HPSE, NCOR1,
ZNF106, NUDT21, UACA, SPATA1, CUEDC2, ASNSD1, CSKMT, PHLDB2, CXXC5, IER5, SEC61G, DTNBP1, CORO2A, ARRDC3, RNF13, C15orf61, MRI1, ABCF1, CYB5D2, EXOSC6, THOP1, JUNB, ATP7A, TEPSIN, SOHLH2,
CYC1, EIF2S1, RNF44, RND3, ZNF841, LCMT1, SAMTOR, LACC1, GJC2, ECI2, PIAS4, RIN1, MYO1B, IRAK4, APOA1, TACC3, GGH, BRMS1, KIAA1586, STX16-NPEPL1, C1orf159, ELP6, ITPR3, WDTC1, EHD2,
PEX13, FYTTD1, DAB1, FOXA2, NCKAP5L, PER1, EVI5, TCHP, OTUD3, SGO1, PPAT, FAM174B, ABLIM2, TMEM260, IFT122, SLC35B2, PLCXD1, TAF1D, OLFM2, AMBRA1, SF3B3, INPPL1, ZNF875, RETREG3, PABIR2,
MFSD8, FAM149B1, DYNC2LI1, COASY, KCNIP3, ALDH6A1, GGNBP2, ALG12, DOLK, PDE3A, EEIG2, CSNK1G3, MATR3, ANKLE2, PATL2, SH2B3, BCAS4, POGZ, TMEM18, ZNF225, POMT1, FBXW2, MAD2L1BP, FAM227A, IMPA2,
HM13, SPRY1, KIFBP, DISC1, LSM6, ZNF561, SLC25A16, DECR2, NDE1, CREBL2, MMACHC, USP34, CEP89, RFX1, FOXM1, SMCHD1, RRM2B, GRK4, TRMT6, COXFA4, TRAF2, TNRC6B, MRPS18A, KATNB1, OCRL,
GPN2, ANKRD62, SUPT16H, MMS22L, SLC22A31, CLN3, CFAP298-TCP10L, RPN2, CHKA, SYDE2, CALR, CMTR2, ARRDC2, PAIP2, TCEAL8, SNX29, PTCD2, HEATR5B, PACSIN3, ARHGDIA, MRPL39, FBXL6, MIS18A, ARHGAP21, LMF1,
ZNF391, MTIF2, ATP5IF1, NOA1, MAMSTR, EMSY, DLEU1, SDF2, PPOX, ANKRD49, RITA1, TOR1AIP2, EIF4EBP2, METAP1D, ELMO1, TTC13, STRIP1, GRAMD1A, NOS3, SRRT, MFN1, BRD9, PPP1R26, PKN2, BCDIN3D,
SLC2A14, STK16, TSPAN6, ZNF549, BPNT2, AMBP, USP31, TRAPPC5, EXOC7, TMEM263, PSMC2, ECPAS, GABARAPL2, ZNF45, PKIB, YIPF6, HBS1L, POLQ, NPHP4, NREP, CDKL1, MRPS35, C2orf76, AFTPH, FMC1,
SCAMP3, HACE1, RNF128, MRPL9, ZC3H12A, CDC16, ZNF706, NUDT4, TAF15, ZFTRAF1, TXNL4A, SLC49A4, HINT2, CLCN7, TKFC, C12orf60, KIAA0753, OAZ3, MAP3K1, SPRED1, INPP5D, HSPA1A, NUBP1, CDC45, UBE2V1,
RBBP6, CDHR3, OPLAH, VPS16, CDADC1, MOB3A, ZBTB2, ZSCAN12, SNRPB2, FBXO7, TRADD, CENPF, MTFR1, PMS1, ARMCX3, DNAH11, NUDT2, DOP1B, TTC4, FTSJ1, CNIH3, FAM187A, CFAP184, FEZ2, PPM1H,
ANTKMT, GLRA2, EIF3M, ZNF684, ABL1, C11orf86, HINFP, GDPD1, ZNF138, PBXIP1, ZNHIT1, HMGXB3, POLR2M, CASTOR3P, FAM32A, RRP15, WARS2, MUC13, TRIP12, MOGS, HLF, SLFN12, SYT14, PRND, PDCD10,
B3GALNT2, LAD1, PARS2, ZNF396, POMK, ZBED5, CSRP1, MBD5, NEGR1, PRRT2, TBC1D2, OPA1, SMYD2, SETDB2, UBALD1, CMTR1, CLUH, SLC25A21, SFXN5, ZNF514, NONO, B4GALNT1, CLTB, FBXO32, CAMKMT,
CFAP206, SCRIB, RPP25L, CCNC, PCM1, CSRNP2, ZNF639, VPS36, CMBL, MAPK14, SNX13, FOXRED2, PAK2, USP25, TMEM167B, ZNF808, RPL18A, MINDY3, SFR1, DOK6, UBALD2, RMDN3, NSFL1C, NAPB, NCBP3,
ADPRM, MARCHF3, RLIM, TCAIM, LAMTOR4, UBE2H, EMILIN2, EHBP1L1, MAN2A2, ZNF507, CCDC191, MFSD12, TTF1, TIGD6, ATP11B, DDX39B, BCAS2, CACNA1A, MPPE1, SELENOH, INTS2, IDH3B, AKAP9, LRAT, PALB2,
MFAP1, HIF1AN, GABARAPL1, SEL1L, GPALPP1, OCIAD1, SLC5A3, RNF130, NDUFV2, SBDS, POLDIP2, BSX, DNAAF19, RIDA, CENPP, ZDHHC18, TRPV2, SMIM14, PTPN14, RUSC2, TCEANC2, ATIC, MAP1B, TTC23L, DDX19B,
C11orf98, DHFR2, PPP1CA, VRK2, RAB21, PSMD14, FBL, ACACA, CBX4, TBX10, GPR158, RNGTT, TCEANC, AGO1, WDPCP, DDX11, ACRBP, ADCK5, RGS12, STK4, DNAH7, USP11, SERTAD2, TXNDC12, GOT2,
ZNF599, GPATCH8, BRSK2, RPF1, RPL10, DCK, TNIP2, ATRAID, CCDC24, KDM7A, RPP21, GTF3A, CADM4, UMAD1, CENPS, SLC35A1, PGS1, PRPF4, XPNPEP1, M6PR, FAM135B, CCDC121, FSD1, NEDD9, FARSA,
GOLGA1, NXNL2, LOC441493, CCDC43, LTAP1, ATP5F1D, PNRC1, LTBP3, PUS3, RXFP4, IRF2, KEAP1, EIF4H, SLC13A3, ZC2HC1A, BCO2, ZNF414, RFFL, LSM11, TMEM9B, ZNF343, ABCC10, CCDC117, SPATA33, CHD9,
RPGRIP1L, TPRN, WSB1, GLG1, NKAPD1, THTPA, RHOBTB3, PRRG2, TRABD2A, PTGES3L, INPP5K, ZNF860, RPL13A, ANKRD28, ZNF10, ZNF251, SNX2, TWF2, SIRAL1, SEC24C, ZNF175, KIF12, ARL6, MAP3K8, GOLIM4,
ZNF844, UBE4B, RUNX2, ZNF813, CTPS2, MC3R, EIF4A1, CFAP126, C1orf74, SPATA2, CREBRF, ATP2A2, DGAT2, ZNF324, BCL7B, PFDN5, STEEP1, VEZT, NXT2, CCT6B, GPI, IER2, MDH2, NCOA7, H2AC21,
RBBP4, SERPINA1, KCNB1, PCNA, BRAF, CKS1B, TCIM, SF3B6, PLOD3, CLU, TRAPPC14, MAP3K12, PRKAR2A, BORCS5, PSTPIP1, SERGEF, PDIA5, BLCAP, TMEM147, H1-4, MSH3, URGCP, TRMT1L, MIER1, ASB1,
WIZ, LSM8, ABCB8, NHERF1, EOLA2, NRBF2, IGLV1-36, RPN1, GABARAP, C9orf72, EPG5, LIN54, BIRC3, NBPF11, UBE2G1, ZFYVE26, ATP5F1B, CSNK1G1, POLR2A, JUND, CERS5, ENTPD2, PASK, POM121L2, RTF2,
RAD54B, PPIC, NR2F1, GALT, MRPL35, HAL, ZNF341, GARS1, ADAR, MCEE, NUP188, IKZF4, DDIAS, CDK19, ASNS, MFF, PAAT, SLC11A2, UTP25, EXOSC1, VSNL1, ZSCAN32, ZNF740, KLF5, CINP,
CNOT6L, KLHL5, EMG1, COP1, KRABD2, PLXNB1, RPL7, MPRIP, HAUS3, PTPRU, KLHL7, HAT1, FABP5, TMEM131, VPS26C, BNIP3, UPP2, DORIP1, DNAJC7, DENND4A, RBL1, SSRP1, POT1, CALR3, TPM4,
SLC7A5, GADD45GIP1, GORASP1, ENO3, RTTN, KDM5C, NFE2L3, XYLB, HHATL, NBPF15, CSE1L, CDK11A, FANK1, XPO1, ECD, HSPA4, CAPNS1, RAB11FIP5, MYCBP, SUPT20H, FNTB, GVQW3, COQ10B, SORL1, G6PC3,
DTWD2, MAPKBP1, ACLY, SIKE1, SENP8, DTX4, TSC1, PLCXD2, CDK17, CIT, RAD51C, RBMX, SERPINA11, CFAP210, BNC2, THSD8, MRPS12, TMEM256, AHCYL1, PIK3R2, SPAG8, ATG13, RPL31, UBP1, ST7,
PARN, POLE4, CYP2E1, ZNF202, PNPT1, EXT2, RPLP2, APPL2, NR4A1, CNP, IL20RB, EMP2, KIAA0825, MLLT3, TMEM107, DMTF1, CCT3, ARHGAP17, CASKIN2, ABL2, DNAH10, ZNF430, TADA2B, ABHD17B, FLRT3,
PALM2AKAP2, JADE2, USPL1, ENTPD8, NAA20, UNC119, ZNF680, TMEM134, NCDN, MRPL51, ST7L, POLH, POLR3F, ABITRAM, NUDT9, SCD, MLEC, EED, API5, ZNF778, GEMIN2, RASA1, PRMT7, NSUN6, SERPINB6,
ZFYVE27, SKIC2, RPS29, TECPR2, POC1B-GALNT4, EAF2, SMIM8, MTERF1, ZNF362, ARL6IP6, GOLGA2, DGKZ, FAM193B, USHBP1, CHRAC1, AOPEP, SEMA4B, KHDRBS1, SLC4A11, S100PBP, CHCT1, ZNG1B, UTP23, MKI67, FAM220A,
STIM1, LRPPRC, HARS2, ITGAL, RGS20, SMARCA4, RPS6KB1, SRD5A1, HEATR5A, STAP2, SERPINF2, EDEM3, ERF, SLF1, FLT3LG, SERPINI1, VAMP1, ATG3, ANKRD12, ADGRL2, UTP4, SYT5, ATP5MF, ERI3, N4BP1,
MLLT10, ZFHX2, DEPDC7, PSMG1, USP3, MEGF9, TSC22D1, GOT1, MAML2, MXD4, VPS28, SLC2A9, DAB2IP, SEC31A, C7orf25, CCN2, NDUFB9, DUS1L, GBA2, GAPVD1, NR1H2, ZFP37, SLC39A11, MKNK2, PCIF1,
ACER2, PRKAR1B, FKBPL, TMA16, SWAP70, TUBD1, SLC67A1, SNX4, HDAC10, RIPK1, ZFR, RTL8C, RIC1, TNS3, CIMIP2B, TNKS2, NXN, ABCC12, ELP4, ZMAT1, TSLIG3B, ZNF782, RHBDF2, GOLPH3L, SLC34A1,
TNKS, HCST, RTBDN, SAMD15, MTMR14, TXNL4B, LHFPL4, IFT140, CDC25B, AMDHD2, CCDC66, SULF2, SPACA9, ZSCAN29, KIF9, SLC25A25, RCCD1, DDX23, SNX14, NUBP2, LMBR1, MAN2C1, HACD2, TSPAN31, POLR3K,
PIKFYVE, PLA2G12A, MAP4K5, BRWD1, SLC26A2, ATP1B3, ZNF134, FSIP1, TASP1, SEC24D, SUN2, C19orf33, HSDL2, PARD6B, CPLANE1, POU2F1, MYDGF, SERAC1, CST9, GNPNAT1, BCORL1, ZBTB14, THAP2, MT-ATP6, HAUS5,
RPS19, SYNGAP1, LTB4R2, STEAP2, TMEM214, OS9, APEH, CKLF, KLHL28, MYH9, IGF2R, THBS4, TPRKB, ULK3, P3H2, TBC1D31, H2AC7, PRRC2B, FANCD2, DLG4, MEF2B, DCAF13, HMOX2, MAP2, RNASEK-C17orf49,
MECOM, PGK1, KRT10, TMEM80, KAT6A, ALPK1, RRP36, COX18, MON1A, CALML4, CCDC30, EIF2AK3, ASL, DTD2, POLR1F, HOXC9, NUCB2, TPR, ARHGEF17, DDX60L, WDFY2, AP1AR, TALDO1, ZNF428, DUSP6,
IPPK, TRAPPC3, RCE1, ZSWIM8, MMP11, NUDT17, GCC2, LIN52, MED26, PCGF1, ASPH, TMEM138, DHPS, SERINC4, SMC3, PIGZ, CDC73, HPS5, SFSWAP, LMBR1L, SENP7, ADCK1, UBLCP1, RPS10, CCDC88A,
PSPH, PAN2, SKA2, ZFP90, C20orf96, THOC1, PTGES, FBXO45, RPRD1B, DNAJC1, ARID1B, CANT1, RRS1, DNAJA3, C14orf119, VAMP3, EXOC3L4, TLCD1, TLE4, PRUNE2, PDPR, ADGRF3, LONRF1, ZMAT5, ZNF217,
OSGEP, RNF115, CHKB, PEX12, HECTD1, ARG2, CRELD1, IDE, ACOX3, MAK16, ZNF789, MTX3, PIP4P2, NOP9, THBS1, MON1B, KCTD8, AKR1D1, CITED4, TNRC6C, SLC5A5, SKIC8, NICOL1, GTPBP8, RHOG,
AKR1C1, TAS1R1, RNF168, ECI1, FAM174A, CTNNB1, ANKRD52, EIF4A3, ZNF781, VPS52, ZNF354B, ZNF570, SMIM19, ABI1, CTXN2, AGK, ICE2, TTYH2, ZBTB37, IRF1, CSNK1D, ZNF136, PLPP3, ANKRD46, GANAB,
WDR11, DPY30, PANK2, YWHAZ, ZNF322, TAPT1, VAMP4, ZNF222, VPS37A, TTI2, MAN2B2, MRPS28, POLR3C, RAB13, TMED4, HMG20B, PHF1, CEACAM19, LIN9, ZSWIM6, BOLA3, CIAO1, MAPKAP1, PLCB1, FCF1,
CAPZA2, NUP42, PSMA3, TMEM179B, VPS45, GINS2, PRMT2, PTGER4, NSUN5, LSM4, STIL, ITGA3, LYSMD1, PTGFR, RAD50, RNF220, WDR87, ETNK1, ZFX, POLN, NDUFA7, HTATSF1, PRKCD, ABCG5, EDRF1,
PANK4, USP54, ATP5ME, ZNF563, MED17, DOK4, HARBI1, BORCS8, PAICS, SFI1, VDAC3, CEP57, ZNF852, SGF29, SEPTIN11, DHCR24, ZNF576, GPER1, NR1H3, RPL19, AMIGO2, TDP1, TSLIG3C, PARPBP, PUS10,
BRWD3, TGDS, CDKN2C, CYP39A1, SACK1H, RPL23, LRRCC1, TIMP2, SYN3, MTF2, C19orf47, SRSF5, OGFOD2, LCA5L, MAP2K3, TNNT2, PIK3CB, IP6K2, FSAF1, USP36, ANKRD36C, CASZ1, LSG1, RFC3, TUBE1,
CCPG1, HOXC12, ACAD11, CTDSPL2, IVD, FSCN1, CCDC150, PGBD3, RPAP1, ANKRD13A, SORBS3, TRA2A, MOGAT3, USP14, FCHO1, PRRT1, PLOD2, PPP1R3D, UBQLN2, ARMC7, GSTO1, NDRG3, ZNF286B, GPN1, RFLNA,
TRMT5, PDZD9, WDR25, TMEM170B, ZSCAN30, KCNC1, EIF6, ERMAP, BUD31, FOXO3, SIAH1, TGM2, C5orf22, SENP3-EIF4A1, GORASP2, GET1, CATSPERG, AP4M1, GLRA1, MSTO1, GPR160, TTPAL, HMGB2, ECHDC1, FBXO9,
VARS1, PLEKHG5, ASS1, ETHE1, NPM3, SDK2, G3BP2, RPSA, YIPF2, HSD17B11, ZNF572, TTC23, YBX1, RNF138, PEBP4, ALG3, ZNF221, GTF2A2, SENP1, IL17RB, VTA1, SMNDC1, PDE4C, FOXN2, CFAP53,
SOCS1, SEPTIN9, MPG, UBL7, EIF2B4, G2E3, ANKFY1, ASXL2, CRYZ, E2F6, ETFBKMT, RBM12, TM2D3, EME1, SF3B2, BAP18, JOSD1, DDX5, WDR77, SLC25A36, SCLT1, BECN1, ZNF426, DYM, MAPK12,
INPP1, PMF1, STX10, SLC11A1, HSD3B7, ZNF780A, KMO, ZNF444, CCDC125, PTPN3, SRSF10, ZNF140, HSPB9, EP400P1, LENG1, ATP8A1, RASL10B, ZNF556, ABTB2, ARL5A, PKP3, OSBPL10, BUB3, SATB2, SHLD3,
LRBA, GSTCD, RCOR1, GUCY1A2, WIPI2, ALG10B, VPS29, RPL26, PNPLA2, LEPROTL1, ACADVL, NOAZFP, HIF1A, SPATA7, MASP2, GRIN2A, METTL2A, KIFC2, ZBTB12, MIER2, CETN3, NDUFB2, FST, PHF20L1, BRCC3,
POLDIP3, TSPAN10, CHMP4B, SEC31B, ARHGEF7, LRRFIP2, TRIM67, MED15, SYP, HGS, DNAJA2, DEPTOR, THG1L, CEBPZ, THAP8, TFB1M, INVS, RRP9, NUDCD3, TULP4, MED13L, WWC2, RACGAP1, CRYZL1, BARHL1,
COPRS, ZSWIM3, PROSER3, ZNF304, UXS1, PRIM2, WDR41, CCDC186, TFAM, FAM171A2, SNRK, WDR44, MPST, PBX2, DDX39A, RAB11B, SLBP, TXNDC15, TMEM91, BABAM1, SEC11C, ZDHHC16, METTL4, ANKRD54, SNRNP48,
HDAC7, USP28, ALAS1, ATP6AP1, YJU2, TRIM52, CABLES2, SMAD3, MTCL2, SEC11A, MAPK8IP1, BZW1, DDX59, ZNF441, TLNRD1, PCYOX1L, TDRKH, SPAG4, ZBTB4, DNAJC2, VSIG1, SOAT1, ANKIB1, CNGA4, WRNIP1,
RPS26, RDH14, NOP10, TLE6, SLC37A3, PRKAB2, NABP1, SLC6A12, FABP3, IFT46, PDK4, TTC39A, ZNF697, GPR6, RLIG1, XRCC5, MAGIX, RAB7A, ARIH2, USP10, ACAA1, ZNF513, ARFGEF2, ACOT9, JARID2,
POLR1G, GPRC5B, ZNF12, ATN1, LHX3, FAM222B, ATP6AP2, ENC1, KCNJ11, MVB12A, PPP2R5E, GAL3ST1, MAFB, ZNF146, IGF1R, TCF19, SON, TFDP2, ALG8, CNOT9, GYS1, DSE, CCDC3, ZNF165, ACTR1A,
AJUBA, STOML2, HERC3, SNAPC2, SLC12A1, FRS3, RPL38, MEIS2, EXOSC5, TOB1, FASTKD4, PLEKHJ1, NCAPG2, KBTBD2, MICOS13, TOMM40L, METTL26, SMIM13, ZNF197, MED25, PRR13, CLASRP, PLK4, CAPG, UGDH,
SMG8, POMT2, PLEKHO2, NELFCD, CSNK1A1, CIRBP, SARM1, ZNF688, CHMP2A, STAT6, C8G, RRP8, SEH1L, PPM1J, SLC4A1AP, DYNLT2, PABPC4, ERP29, BMPR1A, ZDHHC4, CBL, GRSF1, FILIP1L, MTFR2, SYT8,
SNW1, GEMIN7, METTL5, LATS1, OTULIN, ZNF17, SPEF1, MAD2L2, SLC71A3P, CENPC, SNRNP25, LMF2, NDUFA5, TMUB1, CAAP1, TUBGCP5, RCBTB2, SCYGR1, CAPRIN1, H2AC6, CCDC77, ITPA, DBF4B, NBPF3, RCHY1,
APLF, COX11, CIMIP6, SIN3B, ZNF594, STK11IP, CNOT10, NAGA, DGLUCY, MGAT2, RFC5, TBCD, TCTA, NTMT1, WDR45, EME2, ADO, ZNF614, ELMOD3, POLR3B, ATP6AP1L, TCFL5, MRPS6, CPEB4, RNF2,
FBXW9, MCOLN1, TRAPPC2, VPS9D1, IL17RD, B4GALT7, TMEM50A, SOD1, SLC19A1, MARCHF7, MVD, PSMC1, KPNA4, GNG11, TM9SF2, PDGFA, RNF38, MIEN1, ATP6V1H, OPHN1, COX5A, MMP15, ZNF619, LRRC37B, RPS5,
FAIM, VAPA, DNASE1L1, KBTBD7, EPB41, SKIC3, NSD2, TSHZ2, DRC4, RABL2A, ORMDL1, KCNH6, CEP83, BTG1, HADH, UQCC6, CSAG1, HPN, MAGT1, ZNF611, PPT1, SRP72, TWF1, ANKRD11, KDSR,
SORT1, COPS7B, DRC3, CES2, TRIM24, SPOCK2, ZBTB1, FAM86B2, KDELR2, PRMT1, RAB32, HIVEP1, NAP1L4, B4GAT1, RBM42, METTL8, NDUFS1, ELF2, MRNIP, SLC9A5, FOXO4, TACO1, NRF1, RPS13, ARPC3,
KAT14, RCN1, NLK, MISFA, COX6B1, ANAPC16, ABCB9, SDCCAG8, CCDC138, FAM234B, ZBTB24, C18orf54, STARD10, C9, TPD52L2, ISM1, TMEM127, NTPCR, NPRL3, PRMT6, BARD1, SLC22A5, ZFP91-CNTF, SLX4IP, ETV6,
C22orf23, IL32, SPC24, NBAS, CNOT1, SLC25A12, LTBP1, SERPINE1, POC5, MAPK15, NGDN, CES1, AGBL5, KRIT1, GPC2, PRDM11, APMAP, SSBP3, ATXN2, SFXN1, APOL2, CCNB2, ZNF286A, TMEM232, GBF1,
CCL15-CCL14, CCDC57, EEF1AKMT3, ZNF747, SHARPIN, CLN6, DDX49, PDK3, FAM120B, ISG15, SERINC3, B4GALT1, TZMP1, NADK2, KCMF1, DNAJC27, TIGD2, KDM5A, CABLES1, DNAJC6, GTF2H3, DNAJB11, PDIA6, AIRIM, RRBP1,
WASF1, MEGF8, E2F1, RHBDD2, PXN, DDC, CAMTA2, EIF3D, MTA2, IQCH, TP53BP2, TRIM41, SRSF4, ACAD10, NFU1, DNAAF1, MSLN, MRPL34, ZBED8, ARX, PRXL2B, NOP58, AP4E1, SUGCT, TNPO2,
CDK4, JAK2, YBX3, PSMG3, RBM33, MATCAP2, RAPGEF4, UGP2, PGCKA1, DHRS11, ESCO1, MRFAP1L1, GPATCH2L, ZFP69B, IDH3G, SCAMP4, DCTN2, MROH7, EEF1A1, FAM185A, ELOVL1, CREBBP, VPS41, APOF, PIGQ,
EPAS1, MTHFR, YRDC, ZFAND4, TRMT44, ATAD3A, KRABD4, ASAH2B, UTP14A, WWTR1, ZNF277, GPAM, ERMP1, ADGRG6, COA6, RFT1, KPNA3, SLC13A5, MNT, TMEM168, ARHGEF37, DFFB, GALK2, NHLRC4, CIC,
PDLIM1, SESN1, RPS16, ARF3, GSTK1, PYCR3, OSBPL2, CRK, ASF1A, WTIP, RINT1, NUDCD2, PLEKHG4, ZCRB1, DENR, PRPSAP1, ZNF155, CCND1, OSR2, RAD1, KRABD3, PEX26, MICOS10, IGF2BP3, LRRC71,
GDAP2, COX6A1, TAP2, MATN1, FAM110A, ITGA7, FUT1, MIS18BP1, DDB2, UBR5, CBX5, NEK5, XRCC1, TOP3A, GATD3, BAG4, ZNF273, YTHDF1, DDX47, JMJD6, PACRGL, USB1, EXOSC7, CDK5RAP1, HIBADH,
SPPL3, ELF1, EPC1, TMEM51, GFM1, ZMYND8, HOXA6, SRSF8, IER3, COG6, GPNMB, CIPC, CTSC, PAWR, MBD1, DDX27, C19orf25, FOXD1, ZBTB5, OTUD4, HEG1, UBE4A, TNFAIP8, CTDSP2, TTC32,
ZYG11A, MISO1, NXT1, RNF214, PPP1R8, TATDN1, TRPC7, RFNG, SUGP2, POLR1C, HIPK3, AMER3, MFAP3, CWC15, KPNA1, PELI1, ZMPSTE24, ABT1, CBX8, PRRT1B, EEA1, SLC35A3, ZNF226, FOXD3, YIPF4,
MIGA1, GRAMD1B, HINT3, PCSK4, H2AX, FAM177A1, RNF8, TNFRSF1A, EBPL, NISCH, OGFOD3, PALMD, TREX1, DZIP1, AP3M2, SLC7A6, TSLIG1, TUBB, ZNF610, OBI1, ZKSCAN1, SUCLA2, TMX3, PTPN12, PDSS1,
LYPLA2, OTX1, TRIM65, ARHGAP4, MARCOL, TARS3, HNRNPH2, H2AC25, TIGAR, TASOR2, UCHL5, HPCAL1, JUN, GOLM2, TMEM259, QARS1, CCDC12, CDC25A, CCDC59, UQCR10, ALPL, BICDL1, CCNDBP1, KHDC4, NCKIPSD,
C15orf40, DNAJC12, MRPL58, HMG20A, RAP1B, YIPF1, RND2, STXBP1, TMA7, BET1, ZNF410, FN3K, YTHDC2, PIGT, GTF2H5, SMCR8, ALDH7A1, PICK1, IST1, STX16, ZNF461, GRIA2, UTP18, C9orf40, MTMR2,
ZBTB48, PIMREG, TMEM67, GNPAT, STT3B, CHAC1, RAB24, LAPTM4A, ATE1, THOC3, ERO1B, ZNF337, RPP14, TEAD2, WBP4, GLYR1, DHX58, TMEM205, TOLLIP, CLDN14, HCFC2, GTPBP4, CFAP36, MRPS27, MSL3,
CHMP6, CHD1L, CNOT6, JAGN1, RSPH1, CDK7, MAPK8, CENPS-CORT, TP53INP1, ZKSCAN7, SDCBP, SLC9B1, TFDP1, POLR3D, CLSPN, PKD2, VMA12, NOL10, RYK, ERGIC1, ICE1, TXNDC9, CELSR3, CDKAL1, SP2,
GLCE, SH3PXD2A, MED21, SLC35A4, NME3, MCMBP, ST3GAL4, THUMPD3, SCYL3, ACTMAP, COX5B, POLR2B, ICAM3, ZNF234, MARS1, ST13, AKAIN1, KIZ, OGDH, KLF13, SNX16, TXNRD2, OARD1, VPS39, RBM17,
BAIAP3, MIX23, CHST13, ZNF528, PROKR1, RGS9BP, HTRA2, ATPAF2, OXLD1, IBA57, BCAT2, FIP1L1, HYAL2, RAB37, BST2, GRIN1, MCFD2, RRAGC, ATPSCKMT, PHAX, TRAV40, GPRC5A, UBXN6, SEC13, FKBP3,
YIPF3, PIP5K1A, RAB27A, CLN5, NINJ1, PDCD11, PKM, SMN1, POLR3H, THPO, NSA2, TRIM45, L1CAM, GCC1, NUP160, TFIP11, ZNF408, G6PD, BLVRB, PTTG1IP, UFL1, PIH1D1, TOMM5, GATC, ZNF432,
COIL, VPS33A, SNAPC5, KMT5C, C1orf53, KRT7, MSL2, OIP5, ODF2, KAZALD1, UGGT2, SH2D6, IMMP1L, ELMO2, QRSL1, TXN, MRPS24, TNFAIP2, LMBRD1, ZNF449, ADSS1, TGFB3, NPTN, EIF2S2, TMEM218,
TCEAL9, FANCA, LRIG2, ID1, EP300, TESK2, XPC, ITGB1, THRB, RFX7, REXO1, RPL15, ZER1, RPL4, TMEM144, YES1, MSH6, FOXQ1, CD274, SUMF1, TMEM87B, FZD5, ESD, ANAPC4, TBC1D10A,
GSTM3, PCYOX1, APBB3, HROB, PPP2R1B, CMC1, BTBD3, POLR2C, MAPK1IP1L, SPRY2, MAGEA12, DLC1, FKTN, COX4I1, FAM151B, SCAND3, ESF1, PSKH1, METTL14, CDC42EP1, COMMD9, BBS1, TMEM120B, F2RL1, UBA1,
RPH3A, TSPAN4, DNAJC25, NIT1, CCNB1IP1, CCDC6, BYSL, MTERF4, ZXDC, ADAM9, ANKZF1, FAM174C, SHF, AQR, TRAF4, YWHAG, TAOK3, ACOT6, TTLL4, PIGB, RMC1, SLC25A26, PPCDC, INTS5, CYP51A1,
AGPAT1, CRAMP1, MIB2, ZSCAN5A, CD320, JRKL, SOCS7, IL7, RFC4, MTF1, CTTN, ODAD3, LRATD2, ASH1L, RBMS2, LCMT2, PLIN3, UBE2O, NDUFV1, MLH3, PPP2R5B, BTBD19, CEBPG, UBXN8, PATJ,
MPND, NFATC4, SPPL2A, TLE3, LRRC23, SNRPE, ZNF543, C17orf75, SH3D19, MSX1, ZNF3, TACC2, MCU, ARHGAP40, MAP3K11, PITRM1, FBXL8, ITM2C, LRRC28, HIGD1A, CTF1, FYRD1, CALM2, LSM1, DUSP11,
TMC8, NEK8, VCPIP1, PTPMT1, GPR108, KRTCAP2, H1-2, FAM168B, NDUFA3, TTC21A, UBA7, SEZ6, DCUN1D5, ZNF296, LRRC27, MAGI1, RRAGB, PDHX, UFSP1, RBMX2, RALA, ZNF500, MCM7, CCL20, MTRF1,
TRUB2, CCDC14, SNX12, CTNS, ZBTB11, MYL6, PSMD9, TRAPPC2B, MTARC1, EGLN2, RPP38, LYRM7, GLS, ACTG1, CYB5R5, ABHD16A, CCHCR1, PIP5K1B, BTD, NR1D1, USP40, ZFPM1, ITIH2, CHCHD6, PPP1R35,
CDC26, STX2, CHCHD5, PHRF1, ZNF276, KIAA0232, TFF1, SAP30L, EDC3, SOX12, FGFR4, BAZ1B, MRTFB, ERBIN, GPR155, DNLZ, GNAS, BLOC1S1, PABIR1, P4HA2, CHUK, SP6, RASAL2, FAABTP, ALG1,
TBC1D16, SYT12, IL4I1, FIG4, PRTG, KCTD10, DNAI7, ODC1, FBXO21, MPV17, CRCP, TEX30, TMEM116, SBNO2, NET1, CLIC4, GOLGA4, TIMM10B, BAZ2A, P2RY2, SLC39A6, ITGB8, CYB5R4, COG5, NMT2,
PDE7A, NWD1, MBD3, LRRC75B, EIF1AX, HEY1, TPGS1, GSTO2, CLP1, RNPC3, CACYBP, SPAG16, TMEM50B, PGM1, TPP1, SETD4, PPIL4, SGSM3, PGAP4, AFF1, NTAN1, OTUD1, H2BC9, USP4, OGFOD1,
BCAR1, KYAT1, PSMD7, MTMR10, GPBP1, DCTN5, ZFYVE19, RFWD3, WBP1, ZNF358, ABCA2, NUP58, MAFG, CENATAC, CWC22, PIGW, SLC25A32, MRPL43, TBP, FRG1, WDSUB1, ITGB2, DCTN3, ANKRD16, TUBGCP3,
SRRD, TMEM106C, MYH10, BACE2, TAF5, KLF11, FNTA, ZNF148, KTI12, ABHD3, IFT38, REV1, MED23, FAM161A, DCAF12, ARB2A, SLC35F5, MZT2A, EMID1, OCEL1, RAB3C, CLINT1, AIP, SLC60A2, IGLV1-47,
EFCAB7, RBM14, SNX17, POLR2E, DCAF16, NDUFA11, BICD2, MIF, DNAJC9
